hydrolase activity, hydrolyzing O-glycosyl compounds
Pseudomonas aeruginosa PAO1, Gene Ontology annotations

Catalysis of the hydrolysis of any O-glycosyl bond.

Identifier: GO:0004553
Synonyms: O-glucosyl hydrolase activity
Parent terms: is a hydrolase activity, acting on glycosyl bonds
Child terms with annotated genes: lysozyme activity (2); chitinase activity (1); glucosidase activity (2); trehalase activity (1); hexosaminidase activity (1); alpha-sialidase activity (1); 4-alpha-D-(1->4)-alpha-D-glucanotrehalose trehalohydrolase activity (1)
Aspect: molecular function
Evidence codes: IBA biological aspect of ancestor; IEA electronic annotation

Genes annotated directly (1):
- pslG (biofilm formation protein PslG): enables, IBA

Genes annotated directly: enables, IEA (10):
PA2164 nagZ PA3020 glgB PA2151 PA1222 bglX PA2160 ndvB chiC

Further genes annotated to more specific terms (4):
PA2223, PA2794, PA3484, treA
